# PMC4172779-13048 2014 87 MOESM1 ESM.pdf-9-CSNK1D CSNK1D

Organism: Homo sapiens
Source: Enrichr library Rummagene kinases
Set type: gene sets mined from supplementary tables of open-access papers
Resource: https://rummagene.com/

Genes (45):
CSNK1G2, CSNK1G3, CSNK2A2, CSNK2B, CST3, CST5, CSTF3, CTBP1, CTBP2, CTLA4, CTNNA1, CTRL, CTSG, CTSH, CTSS, CTSW, CTSZ, CUX1, CXADR, CYBB, CYC1, CYLC1, CYLC2, CYP11B1, CYP11B2,
CYP17A1, CYP19A1, CYP1A1, CYP1A2, CYP21A1P, CYP21A2, CYP27B1, CYP2A13, CYP2A6, CYP2A7, CYP2B6, CYP2C18, CYP2C19, CYP2C9, CYP2E1, CYP2J2, CYP4A11, CYP4A22, SLC25A10, TEX28

Study: PMC4172779
